taurine transmembrane transporter activity (GO:0005368)
Mus musculus, miEAA, GO Annotations indirect mature

microRNAs (25):
- mmu-miR-466e-5p
- mmu-miR-511-3p
- mmu-miR-9-5p
- mmu-miR-26a-5p
- mmu-miR-30e-5p
- mmu-miR-297b-5p
- mmu-miR-324-3p
- mmu-miR-466k
- mmu-miR-19b-3p
- mmu-miR-466a-5p
- mmu-miR-297a-5p
- mmu-miR-466l-5p
- mmu-miR-1198-5p
- mmu-miR-1187
- mmu-miR-675-3p
- mmu-miR-541-5p
- mmu-miR-17-5p
- mmu-miR-466i-5p
- mmu-miR-136-5p
- mmu-miR-377-3p
- mmu-miR-297c-5p
- mmu-miR-425-5p
- mmu-miR-149-5p
- mmu-miR-466p-5p
- mmu-miR-466d-5p
